microRNA set: Gm12212
Species: Mus musculus
Database: miEAA, NPInter precursor

microRNAs (2):
- mmu-mir-125a
- mmu-mir-125b-1
